Transcription factor: PBX3 (PBX homeobox 3) (part 2 of 3)
Species: Homo sapiens
Database: TFLink, small- and large-scale evidence

Targets, continued:
IGLV2-33, DDHD2, OSBPL2, DTD1, TTYH2, SLC25A40, URI1, CDHR1, SUV39H2, CCNB2, GEMIN7, PLD6, DDX11, TSPYL4, C11orf68, CENPN, GLRX3, DOC2B, H2BC13, NSF, RPS29, GMDS, ACTL6A, PTPRA, DRC3,
ORAI3, DNAI7, WDR43, TRIM6-TRIM34, KCTD2, H2AC25, RFWD3, KMT2B, PXDC1, MRPL53, CMPK1, GLS2, LRRC8A, ZNHIT3, STT3A, CCDC74B, PKNOX1, PRRC2A, OAZ2, GPS1, TRAF2, RPS6KB2, RBM42, PDCD6IP, PGK1,
TXNDC11, MEX3C, TSC1, OST4, GSKIP, ARPC1B, ELMO2, SFXN3, DYNC1LI2, HSP90B1, CLCF1, MSH4, KLF4, BUB1, FANCD2, RSF1, POLR2M, GSPT1, TELO2, ADGRB2, SYK, MMS22L, ROPN1L, MC5R, TRAM1,
PLCB3, ALG10B, WDR27, CMAS, AKAP8, SMC6, FMC1, CDKAL1, ZNF382, ZNF625-ZNF20, POPDC3, BDKRB2, NT5C3A, RAPGEF4, BANK1, CRYZ, DPF2, SFT2D1, SCLT1, CREB5, NUDT2, ETV4, GEMIN8, CUL1, EEF1A1,
SOX12, ZBTB32, WNK1, SEMA5B, UNC45A, LSP1, NSUN3, PRKCSH, TRADD, MED27, PLEKHA4, ERN1, PDGFA, MRPS27, GFRA3, PRRT4, WDFY3, ACER2, RUVBL1, PIEZO2, FAR2, TBCD, CD226, TMEM248, C1orf50,
FBXO3, HOXA3, CCDC13, SLC15A3, DNASE1L3, WDR62, EIF5, TRNAU1AP, C1orf21, ATP13A3, LGI1, SDHAF1, MFAP2, DAPK2, HMGN3, INHBA, TMEM259, CNPY1, CCNG2, NDUFS4, PMPCB, ATP6AP1, POLR2K, NUP85, MIER1,
ENTPD5, SPRED1, RPL21, GNA15, PHACTR1, NBPF19, SUZ12, HBS1L, APH1B, SLC4A5, DNAH8, METTL21A, IMPDH2, ZNFX1, CLIC3, PIAS1, BFSP2, PNPLA2, ADGRG1, AP2A2, RPS6KA1, LMNB1, UBAC2, CMC2, RAB36,
UBE2I, CEP89, TMEM60, CNTROB, PITPNM1, PSIP1, CLASRP, AP4E1, UIMC1, RGS9BP, ABCD3, SRC, ZNF385B, CYSRT1, TRMT2A, C19orf81, ZNF24, PRKD3, RPP14, DNPEP, NRL, ZNF530, DDX47, MED26, GPER1,
CDH18, MOV10, MACO1, GAS7, SGMS1, HPGD, MPG, CP, DNAJA4, SLC25A28, PLA2G4C, PGAM5, SAMD4A, CSNK1G1, SELENOH, ZNF429, CES3, PMAIP1, CFAP298, ANKRD6, TMIGD3, INO80B-WBP1, ZNF614, TULP4, SHF,
PRKAB2, FBXO34, ZNF106, TAF1D, SAP130, KLHDC1, GOLM2, TOB1, CIPC, ARMCX5, GANC, INPPL1, ZSCAN25, LPP, ACSL3, GAB2, TCEANC, ACAP2, MOV10L1, RNF19B, CDCA3, PABPC1, EIF1, NCBP2, MPPED2,
FTL, ZNF436, VPS16, EIF2AK4, PHF5A, TSPAN14, ADAMTS1, NHERF1, ELF3, F2RL2, B3GALNT2, DSTN, TRBV6-4, TGM4, PRDM2, IGSF9B, MMP23B, MAP3K5, RBMXL1, RORC, GNG2, OSER1, AIMP2, MEF2D, RAB5A,
CCDC181, SIRT1, CA5B, PRKAG1, RPS26, KGD4, WWC1, NRG4, SCN1B, SEC61G, PEX12, TCF4, RNF122, GALNT2, STARD10, ITGB6, PPP2R5A, STIM2, MZT1, TARS2, PCBP2, LCMT1, EMP3, ZC3H15, PSMD4,
IMP4, TNPO2, DHX29, LSM14B, TET2, CDC123, CCDC77, SUGP2, RNF121, CAPN7, BRD7, C1QTNF1, CALCRL, WARS1, RBKS, NUP93, HSPE1-MOB4, CUL4A, ICE1, RAB11FIP5, RFESD, TNFRSF8, BBS12, DNMBP, ZNF628,
HTRA2, MTMR9, GNB1, ARHGAP27, CORO7-PAM16, ZBED4, HAND2, RAD17, LAMC1, CCDC186, POLR3C, ZMYM3, COQ2, RPS19BP1, STARD5, TRPV1, PSD, SERBP1, TBL1XR1, LRRC8B, VXN, FBXO16, RBM4, FKBP2, PNRC1,
MZT2B, PDE11A, MT-ND2, URM1, ZC3H12C, SLC25A45, NRSN2, SP2, PIAS4, POLN, COX11, CRBN, TCAF2, HMG20A, LRRC14, CD302, ASF1B, RABAC1, FBXO28, UBE2G1, SOS2, RBM15, ID1, AARSD1, PROC,
GATB, KCNB1, TRIB1, TMEM178A, TSTD1, BOLA1, LRCH3, KBTBD7, QTRT2, CCZ1B, LMTK2, PNKD, TRAPPC2L, TMEM201, NFIL3, WAPL, ZNF507, EXOC6B, TENT5C, SSNA1, PTPN2, OMA1, HLF, JAKMIP1, VRTN,
BCAS3, GRINA, TMEM91, TMEM237, TSPAN16, PRR5L, RHPN1, AKT1S1, TFAP4, ZNF350, EHD2, SLC44A1, SLC10A3, CPT2, RSBN1L, GAPDH, ADAT1, MAST2, BARHL2, HYPK, TNNI1, PATZ1, MPZL1, ABT1, KDM2A,
ITGA3, SLC2A4RG, TMEM87B, ITIH3, ZCWPW1, MAP3K4, DUSP5, UBE2B, SH3TC1, SNED1, PTCH2, WDR90, GADD45G, HSPB7, USPL1, ZNF555, DDAH1, TVP23B, KIF14, COQ4, PDCD1LG2, MPV17L2, PEX11B, SMARCAL1, STK11IP,
ATPAF2, RPS3A, RFXANK, ANXA6, CAT, NUP43, BCL2A1, POLR3D, ANAPC2, PRND, NSA2, TMEM216, CCT2, DIPK2A, CPED1, IRF4, HPS5, FCRL4, LSM14A, INPP1, DMAC2L, SORCS1, EIF3A, TRIM47, CDC26,
TMEM51, SLC35B1, DNAI3, C8orf82, PDGFC, VPS18, TBC1D19, RORB, STX3, MAPKAPK3, MAFG, C2CD2, PADI4, PTBP1, MYH14, CUEDC2, CCR5, RIGI, IMP3, GJC1, FOXD1, PODXL2, EGFLAM, BLOC1S1, SPPL3,
CALM1, XDH, SCFD1, EVA1C, EPM2AIP1, ZC3H7A, IKZF4, DYNLT1, MRPL19, FAM186A, S100A5, ZNF490, ZNF668, TLCD3B, IL15, AGTR1, TMEM53, THAP6, GNAS, USP42, TOP1MT, GBA1, DDAH2, HMGB1, HOXB3,
LANCL2, WDR11, MED12L, TRIM25, MICALL1, NFKB1, MREG, TOMM20L, BFSP1, LIPA, COPS2, APEH, ERMAP, IL40, EGLN2, CDCA2, NTAQ1, TUBA1A, CYRIB, RANBP2, PRLH, EPSTI1, KANSL3, ACAA2, SAMTOR,
OCM, H2BC14, HDDC3, FBLN5, MID1, ZNF669, RAB10, DENND1B, NBR1, PLEKHG4, MSRB2, OMD, ZNF418, TECPR2, ALDH6A1, PSMD9, CEP128, DIO1, GPATCH4, ATAT1, ATG101, CHMP6, MRPL28, MIA-RAB4B, IPO13,
KLHL11, NEDD1, ILRUN, EXOSC6, PRKACA, ACY3, EI24, IER3, SMG9, THOC6, CENPS, DUSP22, AJUBA, GDF2, TSPAN3, MAP3K2, JAM3, SPATC1L, SH3BP2, RAD54B, ANTKMT, LDB2, ZNF880, TMEM260, NAP1L2,
GCHFR, NLRX1, ACOX3, UST, USP54, ABCA3, SLC25A16, SYNPO2, TRPV3, GHDC, SRSF4, FASTKD5, RPL13A, SUGT1, SFMBT2, FLNC, GLOD4, SSX2IP, HEATR5A, HMGN1, BPNT1, PLEKHA6, ATP6V0B, TRIM28, CDV3,
PRTG, TMEM67, AGO3, TNF, ATP8B1, UBQLN1, PPIA, PGPEP1L, ZNF264, KIF16B, GET3, PAFAH1B1, SVOPL, KDSR, GINS1, ELP3, NSMAF, LDLRAD4, G3BP1, XTBD1, CEMP1, ST3GAL4, GPR176, PTRH2, ELAC2,
MT-CO1, HPCAL4, ACADSB, FAM111B, GLMP, HAX1, SHLD2, HTR3B, KIAA1191, ATF6, TTC28, SLC9B1, TBC1D1, RPRD1B, MYPN, LRRC61, ACOX1, ANKS6, MTCP1, MYO18B, SPRING, RTL3, CASS4, SNRPC, EIF5B,
YY1, CDKL3, CDC25C, ELK1, MOK, CCNB1IP1, NUDT5, SNAPC5, NUDT18, EML3, FAM110B, C6orf52, FANCA, HAUS7, DUSP8, HYOU1, CABIN1, FAM228B, ACSL1, SPDYA, KIN, SLC25A51, SLC18A1, WNT5A, NXN,
KLHDC4, JAK3, DGKZ, TRIP10, MTCH2, ZNF791, TLE3, SP3, RUNX2, MMP16, EFL1, RDM1, GSTCD, EXTL2, RPS18, KLF2, CLDN12, SEMA4D, ST3GAL5, ZBTB41, BRAT1, RFT1, FAAP20, AEBP2, RAB31,
C8orf33, UTP14A, LACTB, HLA-DQA1, EEF1D, TRIM9, CFAP68, NDUFA7, REXO2, GARS1, MNX1, ARHGEF11, PCGF1, NAV2, SLCO3A1, YLPM1, XRCC2, HOXA1, TCP11L1, ITFG2, HSBP1, WDR26, NME3, CST3, KLHL26,
TBX6, RAB11B, COG7, C1orf74, DUS4L, KANSL1, CCDC198, BAZ2B, UCHL3, PHF7, ABCC12, RMND1, PCBP3, MAP2K4, CENPU, F11R, C3AR1, MRPL58, RGMB, ZNF875, SLC7A6, HSPA8, MYC, GFAP, DCAF13,
FERMT3, ECRG4, CTNNB1, LDLR, KLHL20, GTF3A, NAGK, CHAF1A, TNRC6B, HSDL1, PHYHIP, FASTK, TBC1D4, IRAG2, MME, TP53RK, CRKL, CLEC2D, FBXW2, CNOT12, PHEX, EGFR, MRRF, PGBD2, ACAP3,
SLC22A11, TUSC2, KDM1B, HDAC9, SYNPR, IL31RA, S1PR5, MAP3K14, IFI44, SGSM3, TLE1, CCDC14, YIPF6, TRMT1, ZNF57, HNRNPAB, NCOA3, TBC1D17, CRLS1, CD70, CCZ1, BBIP1, ZDHHC12, MINK1, TLN1,
SACM1L, SERP1, SUPT16H, MPC2, VPS33A, PRORP, TOR1AIP1, PNKP, MIA3, SUSD4, CAVIN2, RPGRIP1L, ZFP91-CNTF, EHMT1, TACC2, XRN1, MPHOSPH9, TMED1, ST3GAL3, ACOT13, DYNC1H1, MEGF11, COPG2, FOXO1, INPP5B,
FBRS, AK4, EXO5, GCN1, METTL5, SEC22A, INTS1, DARS2, PPHLN1, SETD3, ZNF425, IL1R1, EPB41, TNK2, CEP350, CDKN2C, STX10, SVBP, RCOR2, NFATC2, SCNM1, MXD3, TRAPPC12, DCAF6, MAP7D2,
RND3, TENM4, S100A16, TACC3, DPH7, EMB, PIK3R5, DNAJC27, NEURL1, GMNC, RABEP2, DDA1, BOLL, GHRHR, NCAM2, SSH2, CSTF1, C1QBP, TG, CASP3, TENT5A, FZD3, SEC14L1, PSMA6, FBN1,
NT5DC4, COMTD1, RRP8, CHD7, SF3A1, FBXO11, CD8A, RHBDF1, TPM2, SPART, TMEM156, LRRC17, UHMK1, VMA22, H2BW1, RPS8, SON, CSRP2, GGT7, GLI3, MRPL40, DNAJC3, ENC1, DEXI, PRKAG2,
BDNF, NDUFS8, SOSTDC1, HSPA4L, PSMC6, SUMO3, NCAPD2, HERC5, RNF103, APOBEC3D, GASK1B, ZDHHC8, MAFA, CDRT4, CLPX, SIGMAR1, PDGFD, EPS8L2, SUV39H1, FGD3, ADPRM, ESR2, EGLN3, ASPH, DDR2,
ST8SIA6, DLST, TCTA, LCMT2, LEF1, RIMOC1, DXO, CD109, MRPL21, SWSAP1, LPAR2, NMRK1, MAMLD1, DENND1C, ZNF19, GYS1, EXOSC7, ERCC6, MYH15, ZBTB43, EIF4G3, EPC1, PRKCB, MT-ND5, TRAF5,
HROB, MCRIP1, ARK2N, AATF, POU3F2, OVGP1, RPL34, EGR2, PABPN1, NMT2, SLFN12, KRIT1, ZFAND6, CPSF7, JUN, NIF3L1, TNK1, H2BC3, CBX3, CD68, IPMK, LIMK1, PYCR2, SNX4, ZNF570,
TRIM41, SLC46A3, EPB41L3, SPSB4, CHCT1, ARHGAP5, ZNF317, GTF2H3, OR2B11, SDE2, PMVK, NMUR1, CCDC157, SLC25A39, BLOC1S2, DUSP12, STX11, ADAP2, RFTN1, GTPBP2, UBE2F, FAM107A, CALM2, SLC10A7, RAG1,
CLHC1, GORAB, DYNC1I1, IL16, TSC22D3, DUSP7, PCYT1A, DLG2, APEX1, ZNF250, AUP1, USP34, BCHE, PROSER3, HORMAD2, ISG20, FAM227B, CGRRF1, PPWD1, PIP4K2C, LDHB, ANKS3, MVB12B, RPA2, VIRMA,
CUL7, PRPH, DENR, LRCH1, NLN, PET100, SEC61B, KDELR2, TMEM121, IFT52, NBEAL2, WDR91, DEPDC4, RAB11FIP3, CTTNBP2NL, GPSM3, PPCDC, AMOT, IWS1, AP5Z1, CNOT6L, U2AF2, SPHK2, BARD1, PPP6R3,
PELP1, GPR35, TXN, FAT1, GLIPR1L1, TMEM233, C22orf39, MTMR4, SIX1, INO80B, CAMKK2, RDH5, FMNL2, RFC4, LTA4H, ZNF568, TVP23C, RAPGEF2, AGAP3, TENM2, CFLAR, MED4, PMPCA, PHYHD1, C11orf24,
AK3, ZYX, NSMF, MEF2A, PCM1, STAU2, SAXO2, NECAP2, TALDO1, LONP2, ARID5B, UBOX5, PANK3, P4HB, SMARCD1, NKIRAS1, IQCH, CEP192, TCEAL7, BAZ2A, RIPK1, NNT, SCAMP4, SUPV3L1, SNAP29,
PIN1, COLEC10, PRCD, ZNF888, KCTD14, RCAN2, C6orf62, FAM156A, SGO1, UFM1, MAP2K3, KDM5A, ZNF625, MTMR1, RAB40B, MICAL2, MOGS, FADS3, TIPARP, TGS1, CRMP1, ZNF410, DNAJC21, AQP5, CFAP263,
RPS4X, F8, JADE2, WASHC2A, BARHL1, KYAT3, OSGIN1, RABEP1, CTHRC1, ATP2B4, RBM15B, SMIM29, TMEM203, PIH1D1, IVL, CARINH, KMT5B, JUNB, C3orf70, UBE2C, ARHGAP35, TMEM68, IGDCC4, FKBP1A, LPIN2,
POLDIP3, UNC80, ZNF680, SEC61A2, C5orf34, GABRE, ZNF714, MAP2K5, TRAIP, TEFM, MIIP, FRMD5, CDK5R1, DCP1B, MLLT3, DZIP1L, DMPK, SFR1, FBLN7, FOXK2, SH2D2A, ISG20L2, BSCL2, C3orf86P, ANAPC5,
VASN, CACNB4, SPATA13, CZIB, G3BP2, AKAP6, UBC, GREM2, COPS3, THYN1, HSD17B12, ASPNAT, ARL4A, MLLT1, CLTC, CDH6, STUB1, ABCD2, C3orf18, RPA1, GLT8D2, PLEKHG1, MARCHF3, ZZZ3, PLTP,
PTCH1, HERC3, IRF2BPL, TANK, PCBD1, BROX, GPNMB, NKG7, ZNF281, AZIN1, ZNF491, PDLIM3, AOC1, ARHGEF2, DMXL1, UFSP2, GPR39, F2RL3, COX14, EIF4E, CCDC28B, EIF4A1, TECR, OSBPL1A, ING3,
TAGLN2, SLC26A6, VSTM4, BAG6, PDIA4, MAP4K2, FBXL14, SLC25A1, ATP6V0A2, ABCA5, MRPL35, CHEK1, WIPF2, FCRLB, PRR14L, RHOG, ZNF571, NRIP1, ASB13, CCDC124, P4HA1, ZFPM1, LZTS2, PTCD3, FRMD3,
KCNH4, SAP25, TLCD1, POLR3A, GRN, EIF2B2, PTGER3, SUCLG1, INIP, GPR180, NBPF3, TCIM, UNC50, PCDH10, TMEM204, DYRK1A, FAU, RAB30, PPARG, PTK6, SMARCA4, EPHB1, MED15, TMEM143, RNF114,
SMAD5, H1-5, RPS19, WBP2NL, POP5, SDHC, DNM1, LRP1, TRIB2, BTBD19, TADA1, PTPN18, TRA2A, SPEG, PSMB4, TPCN1, TCF3, PSMG4, MASP2, TATDN1, TDRP, COMMD3, PIGC, LMF1, RAB22A,
ITGB1BP1, KRT80, TMEM39A, ATP5PD, SPEN, KPTN, SESN2, STMP1, NOS1AP, CYP27A1, ARRDC1, TUBB2A, SLC25A6, TMED5, CREBBP, BBS4, BPNT2, DESI2, GPR146, NAGPA, BIRC6, MCCC1, MBD1, MPZL3, MARK3,
PPP2R5E, MIGA2, URB1, GALNT11, KRTAP19-1, MGAT5B, NHLRC2, ISOC2, MAST1, ASAP2, H2BC12, XKR9, TM7SF2, COL11A1, DCPS, SLC25A37, SLAMF7, PDLIM4, DTL, CLN5, NCAPG, CAGE1, SPAG4, LRP2, PSMA3,
CDS1, FAM8A1, TSPAN18, PKIG, ATP6V1E2, BDKRB1, TASOR2, TBXAS1, TPRA1, KHK, PIP5K1A, DUSP16, IL9R, HNRNPU, IGLON5, LSM3, ESM1, FAAP24, RNF168, PPP1R15A, KATNAL2, KAT7, ARMCX1, FMN2, TRAF6,
PPP1R3D, FGR, MSTO1, CACNA1D, SPC24, GLRX5, NR2F2, GTF3C3, CREB3L1, ADGRG5, ARHGAP40, LIG4, POP4, SLC24A1, PUS7L, MRPL16, PHACTR4, GTPBP4, SH3TC2, U2SURP, IREB2, LMBR1L, ID3, PCNX3, LRRC2,
NAP1L1, DPP9, ATAD3A, EIF3B, FYTTD1, HMOX2, PLS1, SYNJ1, NMT1, IQGAP2, HSPA1B, ADSS1, SLC20A1, PWWP2A, TADA2B, BEST1, CNPY4, USP35, RPA3, BAHCC1, TMEM147, BEGAIN, CD40, TM2D1, DGKB,
PLOD2, TBC1D22A, ANKMY2, TSPAN1, S100A11, MYEF2, ALDH5A1, MED23, SS18L2, GUSB, SNX29, ANTXR2, MECP2, MIX23, KPNA1, ATF6B, PDIA5, LRP6, VCPKMT, MSL1, AGPAT3, ZNF223, TCEA2, C3, BEST3,
ARNT, TMEM131L, ERI3, RPL12, DYNC2I2, ABCA2, ACTR3C, VWA7, RNASET2, FSD1L, TAMM41, KATNB1, SDC2, RHOQ, RTEL1-TNFRSF6B, PPIE, ABI1, CSTB, ASPHD1, OTUD7B, AP3S2, TSEN15, CD300LB, CHMP1B, TBC1D14,
NIBAN1, ARMH2, KHDC1, RCC1, KIF13B, LEPR, CIP2A, TPGS2, SLU7, MAP3K20, SAXO6, AASDHPPT, MAX, PPP1R16A, CCDC15, FMO4, EFNA5, SPSB1, TRMT10C, RNF182, ECSIT, MORF4L1, TNFRSF9, CYB5R2, FOXRED2,
ABHD5, POLG2, CNNM2, APC, ZNF134, PTK2B, CNOT8, ARSK, TMC6, CNOT3, ARF6, CLSTN3, NPIPB2, ENPP3, TBP, SDC1, ZNF416, NYAP1, HEXD, NCR3, WASF2, SOCS2, ASPM, AMDHD2, ATP13A1,
SNCB, SPSB2, AKR1B15, MALRD1, ATP6V1C1, CAMKK1, ZCCHC4, FAP, STK17A, LRRC53, PANK4, WNT5B, HYLS1, PCED1B, DCTN2, INTS11, DIABLO, FRG1, ERAL1, LMNA, DDO, NPIPB8, AGL, RPL29, FAM135A,
CCN5, CDH17, PPM1K, MPDZ, GAD1, SEPTIN9, CEP20, KLHL17, EDC4, PRKAR2A, DACH1, ABTB2, SNAI1, C14orf93, SLTM, POLR1F, ZNF136, SMTN, QARS1, TTC17, CRELD2, SNRNP25, SEMA4F, GRAMD1C, FSD1,
CDH24, ZNF671, G2E3, MED11, SLC39A13, MANSC4, NME9, INHBE, EPDR1, TAF15, SOCS3, FKTN, UQCRC2, FRYL, MSMO1, DNAJC14, HOXC9, TMPPE, NKRF, CWC25, MTFR2, SPEF2, GPC1, AP3M2, TNFSF13B,
POC1B, MARK2, GIPC2, LCOR, GOT2, ANO4, POLD1, UGGT1, ENTPD4, CCDC18, UCHL1, ALG1, CSF2RB, NCS1, FAAP100, PBRM1, CYB5R5, FBXO31, PHKG1, CD63, LCLAT1, ZNF778, DRG1, TYW1B, ITGAE,
CCND3, SEMA3C, TMEM140, RMI2, OPA1, GRAMD1A, PBK, MVB12A, IFT20, ALG11, WIPI2, EIF3K, TSPYL5, CNTN5, FAM120AOS, DPF3, VSIG10, PHTF1, CABLES2, NECAP1, MTG1, LTO1, ABL1, HSPA14, KMT2A,
EDRF1, SPTB, CHAC1, RBCK1, SCG5, DPP8, DKK2, KRTAP4-2, AAGAB, SYF2, RGS7BP, TBX18, AFG1L, DPM3, PNRC2, DNAJB4, MRPS11, ARID3B, ELOVL1, TAOK3, CAMK2A, GNPNAT1, TMEM105, CEP104, DTD2,
CIAO1, PJA2, MAGOHB, LY86, ATP5F1B, RTL6, LARP4B, POGZ, CDC25B, NDRG4, ZNF207, AUTS2, IGLV4-69, CCDC125, ZNF575, GRIPAP1, SLAIN1, SLC22A5, CYTIP, PDSS1, MOB4, CPEB2, VEGFC, ZNF813, GLIPR1L2,
PKP4, NEURL2, C8orf48, LRIG2, GRK4, PHC3, CTF1, AGPAT4, CYLD, TTLL4, ELN, ZNF654, CCDC9, HINT2, NEK8, EME2, HLA-DMB, C6orf47, SERF2, SACS, NXT2, MRPS9, EBAG9, NAB2, NDUFV3,
TCF21, VRK3, MKRN3, TMEM79, EIF3J, MRPS17, IL10RA, EXOC3L4, UQCC5, HMGA2, MLLT10, SPRYD7, MUS81, LAMP1, EMG1, KLHL4, KLF11, EEPD1, FAM117B, PBLD, SPINK4, SPAG7, MPHOSPH8, EYS, RPS10,
CSNK1D, MICAL3, C10orf67, NAMPT, EFCAB14, SRSF9, GYG1, NFS1, ANO8, CDKN2D, RRM1, TNFSF9, SSMEM1, CSRNP2, PHF12, CAMK2D, RCC1L, ZNF394, ZFP90, C9orf72, ARMC10, RPLP2, EFNA4, ZNF808, TYW5,
GDI2, PEPD, APOM, TRIOBP, SMYD4, CCDC50, CFAP221, TRIM56, TAF6, SYCP2, UBIAD1, GPR158, ING1, CD163, SGK3, SRGAP2, USP32, HDAC10, TAOK2, LPCAT4, TRIM69, RNF135, INTU, CCL2, USP20,
TRAPPC2, ADK, TMEM87A, INSIG2, BBS2, NNMT, CD82, INAVA, NAPRT, RPS27L, SEL1L, CALN1, SLPI, IFI16, LATS1, DNAJB2, DHX33, RAPGEF5, SLC49A4, GALNT10, RAD51AP1, HS3ST3B1, XPC, DCUN1D4, DEF8,
BRSK2, IGF2BP3, METAP1D, TKT, MR1, NISCH, MTM1, SMYD3, SPARC, JUP, SUMF1, BBOF1, MRPS26, IMMP1L, LRP1B, PARP3, GNAZ, THAP10, KDM2B, LBHD1, MOSPD3, SLC39A3, AP2B1, MMP3, LCK,
AURKB, AMER1, ZNF263, SLC35F2, TSPYL2, MMP10, DNAAF11, DNAJC9, CALR3, NSMCE2, GPR137C, RPL28, H2BC17, RUFY4, SCGB1D1, RAP1A, EXOSC1, MAPK8IP3, CIT, SMG5, GPR141, HAUS3, KLF6, TOP6BL, IFITM3,
BABAM2, TUBA4B, ARID4A, ZNF707, ING5, DAPK3, MB, SNX18, DELEC1, RUBCN, SLF2, PCNT, SCAMP1, KLHL6, NRBP1, WBP1L, DEGS1, ENPP6, SQSTM1, ZNF273, SAR1B, TGIF2-RAB5IF, ULK4, RALA, NT5DC2,
DDI2, GAB3, PLAGL2, DNAJC4, TLK1, PAQR8, MDGA1, GTF3C6, CCNA2, SLC35G2, PKMYT1, MTF2, ORMDL3, FGGY, ZNF417, KLC2, ARID2, RNF138, TSSK3, CALHM5, PRR13, TAS1R1, KARS1, C2orf42, FKBP10,
ACTBL2, DLL4, SPRED2, HDAC4, SEC61A1, GDF15, FJX1, COQ5, PLAC8, HNRNPUL2-BSCL2, ZFYVE28, TMEM263, BAZ1A, VASP, ALG12, RNMT, PTPN22, HOXA4, SMIM15, MED8, DLK2, PXMP4, WSB2, TNFRSF14, SPATA24,
KCNK1, FBXO36, TMEM184A, ADPRS, VCAM1, ZDHHC5, TENT4B, STAT3, R3HDM2, ADGRG6, HDAC6, NPRL2, ZNF598, DBF4, PLD1, ZNF8, DCTN1, MAPDA, PRPS1, SCNN1D, SH3BP5, PSMF1, OLFML3, HADHB, ZMYM2,
PLGRKT, DCTD, CNST, MED31, CFAP96, DNASE2, S1PR4, PTPRK, AHDC1, GMFG, CDK9, CASP8, SYNC, COPRS, TM9SF2, CFAP97, HAVCR1, SLC71A1, PNCK, SORBS2, PXMP2, CHD6, PDP2, TRAK1, RDH10,
DPYSL5, SERINC2, CNIH1, USF2, ESRRA, KCTD7, ECT2, SKP1, ARRDC4, ZNF197, COMMD2, LTBP1, MAGI1, MAP7, WDR86, SNPH, PKD1L2, FCGRT, SLC8A3, TAF12, SORBS3, SLC25A5, SMIM20, MISFA, MRPL15,
ABCE1, LARS2, AOAH, C5orf24, HOXA11, RAD51B, STAT5B, DAPP1, FBXL12, ELMOD3, FBXL20, CFAP299, NFYC, PCOLCE, FAS, SIX3, INPP5K, SUPT5H, INKA2, ARIH2, MERTK, XRN2, TMEM170A, RBM10, AAMDC,
ESRP1, TMEM14B, C11orf91, SPATA20, ELOVL6, MAP2K1, MED17, ZNF177, WBP1, MOSPD1, GAN, TANC2, MYBPC1, FSTL5, LMAN1, ZNF343, NCEH1, ZNF79, MAGI2, MACF1, MINDY3, FBXO38, SLC44A2, TERF2IP, ACCS,
STRN, TMTC4, RB1CC1, JPT1, DGCR2, TRMT1L, OXSM, RHOJ, ARHGAP22, SEC16B, MARCHF7, ENO2, TDO2, TRAJ49, EYA4, ADISSP, ALPL, ADSL, MRPL49, PPOX, IGFBP4, ZBTB21, MXD1, HEY1, SKAP1,
PIGL, SERINC4, PCDH18, DYNC2H1, ULBP3, LETM2, TXNRD1, PNMA1, DHX57, CDK5R2, SLC25A46, CLTCL1, MICAL1, EMC3, PIP5K1C, SH2D5, HSPA1L, MCPH1, RITA1, FBXO7, YDJC, MXRA7, PSD3, RNASEH1, IL2RG,
RABL3, MAP1B, HES1, ATF7-NPFF, ECH1, MTRFR, TBCCD1, PDCD1, YIPF4, CEACAM21, XAB2, TATDN3, RABGEF1, NDUFAF3, PRRX1, NADK2, CBFB, AIM2, LUC7L, RBSN, TEPSIN, PDLIM7, ZNF827, DYNLT4, PIM3,
MATN2, ASB3, ECE1, PALLD, KIF3C, KNDC1, ZNF17, LGR6, POR, ZNF699, PODNL1, TMEM205, HMGB2, ABTB1, SH2B2, TPRG1L, ING4, ZNF195, CBFA2T3, FAM78A, CAPZA1, ATP5F1EP2, SYPL1, AIDA, MTCH1,
TMEM80, THBS2, KRTCAP2, PLXNB2, CTSK, FBXL2, SH3BP5L, RRP7A, SDCBP2, RPL27A, ANKRD11, MBOAT2, PTP4A1, KAT14, DRC9, COL4A5, AKR1B1, MIR1915HG, SLC33A1, LYRM1, NPR3, CHTF18, EPB41L2, MYOM2, SHCBP1,
AKR1C1, DYRK4, SYCE3, PCNX1, ARVCF, UPP1, SLC25A27, PAFAH1B2, ITPRID2, LCN8, FOSL1, MTERF3, APP, AP1M1, GMIP, SPOCD1, AQR, STRADB, CCDC191, ASH1L, TMOD1, NOC3L, SLC2A2, GGCT, ACSF3,
POU3F4, ARL6IP5, H1-2, FEZ1, TUBE1, MEA1, ARV1, NOP53, BRI3BP, MKRN2OS, MIMS1, PACS2, SLAMF8, SRF, ZNF443, SPRTN, NACC1, RCN3, UXT, WDR73, SLC25A44, FCGR2A, RHOBTB3, MYO1D, LAMTOR1,
PITPNB, ZNF511-PRAP1, RNF10, HMCN1, SRFBP1, CLIP1, DOP1A, BTBD3, DDX41, TJP2, ZNF532, IDH2, UFSP1, ZAR1L, TNPO1, EIF3D, E2F4, RILPL1, LYPLAL1, SVOP, AK5, IFITM2, EGR1, SNTB1, MRPL2,
GFUS, NOL8, SGO2, CIAO3, RIMS2, LUC7L3, PIWIL2, TRIM7, TARS3, ANXA2, DNAJC25, SNX5, ESYT2, ADAP1, PPP4C, MAFK, COTL1, BCCIP, ADAT2, MMP2, ZNF653, TMEM198, MAP3K3, ELAVL4, YPEL2,
PRR16, RPS7, NT5E, ITGB1BP2, ZNF579, SULT1B1, YAF2, LRRFIP1, HMGCS1, CENPQ, COX10, HSDL2, TMC4, PRDM5, DISP1, DCTN4, KCNH1, ZNF44, PSTPIP2, AZI2, UBE2G2, INO80E, UNKL, NOTCH1, KBTBD4,
GTF2F2, KLB, RANBP10, HELQ, NAT10, CBLL1, ARL17A, PRDX2, SIPA1L3, C8orf58, OTUD4, FBXL13, COX5B, CNIH3, SRR, NDE1, PTPRR, MYO1B, INAFM1, NMNAT1, NCOA2, TUT1, TRA2B, CACYBP, ENOX2,
STX16-NPEPL1, LENEP, GLI1, MFN1, PLBD2, CCDC80, PHC1, AKAP9, PARVA, AHNAK, SPATA46, CLK2, MT-ATP6, PLEKHH2, GUCY1A2, KRTAP4-9, EEF1E1-BLOC1S5, EDEM3, CCN2, CREG1, ADCK5, HNRNPA2B1, HTR2A, GTF2I, LYPD1,
RAB33B, SEMA4B, CACNG8, SLC25A42, PFKP, ZNF510, CCDC91, PCDH9, SEC11C, MSANTD4, LAD1, CRAT, KEAP1, TRMT61B, C6orf136, POLA2, EGR3, EIPR1, SENP7, RETSAT, MRPS15, NEDD9, NKAP, ARMCX4, PSKH2,
SRSF2, CKLF, CIZ1, LAMB2, POC1B-GALNT4, CTTNBP2, ESRRG, IKZF3, CCDC88B, EEF1AKMT1, TAPT1, SEPHS1, MYL12B, RRP1, GRM3, LMF2, CD79A, TSACC, TMEM129, UBA52, DRP2, ZFAND5, APOBEC3G, RNFT2, SLX9,
SPG11, IFT122, TXNDC17, RBM33, LOXL3, KDM4D, BMAL1, TANGO2, DNAL1, ARMC7, ZSCAN21, CFAP276, CDC42EP4, CYB561, PLEKHN1, MKLN1, PITPNA, IRAK4, SECISBP2, RBM47, ZNF529, C8orf34, NUDT3, BLOC1S3, SNRPN,
EPN2, OTUD6B, COA5, ARID1B, RTCA, ELOF1, ATG10, RGL1, ITGB4, RAB5C, FCAMR, PABIR1, MTERF4, MED22, SESN1, ENKD1, GSTO2, LSR, SIK3, DARS1, TIMM22, MACIR, PHF23, CIRSR, XYLT1,
ZC3H8, PRDX6, ZNF324, CHD9, PITPNM2, ABCB9, CSPP1, SH2B3, PCDHGC5, C1orf232, TMEM52, BRI3, EEF1E1, MAPRE2, ORMDL1, IL6ST, ITFG1, SLC13A4, HASPIN, NKX3-1, EFNA1, TP53, PPP2CA, RBMS3, NHP2,
RAI1, ANKRD40, TATDN2, ANKRD46, WHR1, PUM1, IL26, SNAP23, COL4A6, SLC30A7, VAMP4, SUCLA2, RETREG2, CTH, ZNF576, NRXN1, MINDY4, LRRC56, CATSPERG, GSE1, CSF2, SH2D6, DCXR, MFSD6L, KCTD5,
GRM4, FSAF1, HDHD5, FAM161A, COPS9, AMN1, EIF1AD, CENPA, HMGCR, SLC7A11, IKZF2, WDR44, QKI, GATA2, ARHGAP12, KIF13A, EMC9, ACBD6, MYBBP1A, PARK7, HDAC5, MRPL30, SAT2, COPB2, UBE2A,
CCBE1, RIN1, RAB27A, GALE, SFSWAP, ATG4C, ZNF362, TRIT1, USP30, TRIO, THEM4, CLCN5, ZNF14, PKNOX2, ENPP5, DCAF11, PROSER1, VCF2, NOM1, GALNT15, RPL7A, MCL1, INTS12, ANKRD44, TRIM45,
MBTD1, SUOX, NDUFC1, VBP1, PLA2G5, TM9SF1, ZNF626, ZNF492, ZFAND1, DYNLT2, G6PD, ZNF736, PER3, NDUFB1, PCK2, PRPSAP1, EPB41L5, SIDT2, SNAPC1, MOB1A, NUCB2, LRRTM2, KIF18B, PTCD2, TMEM101,
PERM1, MAP4, CLOCK, TUBGCP3, TRIP13, MGAT3, KHSRP, PRC1, ZNF599, TRBV12-4, SERPINB11, ACADVL, RBM41, ZDHHC7, ZNF639, MPRIP, XRRA1, MTA3, GRAMD2B, TMEM141, ZNF800, HLA-A, TSPOAP1, ITPR2, SMDT1,
ASB5, RAB2A, PEX3, ZBTB4, TFCP2, MKNK2, ACP2, ZFPL1, MYORG, GTF2H1, ZNF219, CLEC16A, DENND2B, ARHGAP6, PHOSPHO1, PRRT1, NUBP2, ACTN4, FN3KRP, CALU, HDIP1, CEP63, ADRA1D, TNNI3, NDUFB5,
SPECC1, AKAP5, TNFRSF13C, ETFRF1, LVRN, RPS27, MPP4, KLF10, BCAT1, TES, PYCR3, CANX, ADAMTSL5, EGF, PTPRM, ADAT3, ATF4, RABIF, DDX24, CCDC171, ARHGAP44, CFAP57, IVNS1ABP, ABCA7, RANBP17,
B2M, SZRD1, MAN1A1, ARL11, CDK11A, PTDSS1, CRACDL, TSKU, CITED2, SPSB3, GPI, ZNF781, LIX1L, MTRF1L, MYNN, AP3M1, SFI1, UACA, TTC23, ZSWIM8, GRAMD1B, BLOC1S5-TXNDC5, TXNDC9, GALNT5, MYO9B,
DNASE1L1, OTX1, MSANTD3, PSMC3IP, TMEM167A, TMCO4, AGPAT5, ENTR1, TAF3, AP3S1, TNFAIP3, SH3BGRL3, ZNF331, EPHX3, NFIA, RBMS1, AURKA, PLCE1, ATP8B3, HMMR, EXOC4, PSEN2, NFIB, YWHAG, ADRM1,
ARFGEF2, RFX1, AP5S1, OXR1, SLC39A11, DNM3, NRBF2, IRF3, SPNS2, RAMAC, HOXA5, APIP, CDKL1, PCP4L1, PPARD, TRO, METTL17, CCR7, KIAA0753, SLC6A6, VGF, SELENOI, RARG, CD55, PALB2,
ST8SIA4, CSF1, DCAF4, NR4A3, ACVR1B, ZNF354A, UBE2T, RIPK4, SPRYD4, MCU, GGA2, RUMY1, PRDM8, ZC3HC1, SMAD9, ZNF773, TK1, DDR1, VIT, PATE2, HSF4, DNMT3B, MAP2K7, DHRS13, MTMR3,
SLC25A36, ZNF697, CTNNBIP1, ASB6, ZC3H10, MRPS23, SPNS1, MON1A, EHBP1, EXTL1, TAF5, SNX11, MAP3K12, HSPB9, TRAJ54, TXNL4A, HSPA2, AIMP1, SYTL1, MT2A, ZNF282, ARHGEF37, DOLPP1, ENTHD1, RPRD2,
SLC12A4, ARMH1, ZNF408, UTP11, FRY, SGCD, SH3RF1, DCLK2, ETFB, HOMEZ, ARPC5, FCMR, PGAM2, EIF4E2, ILF2, CAST, USP48, NMRAL1, TMEM94, EXOC8, TRAPPC1, TRIM65, ABCD1, POLR2B, ASCC1,
ZNF703, MARF1, PEDS1-UBE2V1, MGA, IFT38, SUFU, GALC, DVL1, CPM, KDM4C, BACE1, NDST1, CPN2, ERV3-1, RANBP9, HSD17B14, NSD2, TFAP2A, WDFY4, ERLIN2, CYSTM1, MSH5, NFKBIB, KANK1, RBM27,
EIF2B1, SMAGP, PDP1, DOCK5, IDE, ZNF585A, TRIM13, MARCKSL1, NUP50, NANOS1, TIAM1, CDK5RAP3, NBEAL1, MEIS3, CEBPA, PSMC5, ARID1A, CCDC166, DDX5, CRACD, GXYLT1, THG1L, GDPD1, UBE2D4, GFI1,
TRBV20-1, MICU1, MFSD6, FRAS1, MLST8, SPINK9, TMEM250, TLNRD1, NOL3, THAP9, DUSP15, SMPD2, ACTMAP, PDXDC1, KEL, DCLK1, GPR63, LMCD1, ASPN, GTF3C4, DUS3L, FAM229A, TMEM160, PTX3, GALK2,
AMZ1, UBQLN4, ATP6V1E1, SYNM, ZMAT2, LRRTM3, ITGBL1, ZNF646, DNAJC8, UBE2Z, ZFP64, MPHOSPH10, TBPL2, HEBP2, CPPED1, SAMD4B, GABPB1, GRB2, CDR2, ZNF586, CREBZF, RCAN1, BANP, VPS37A, DYRK3,
NSD3, SLC43A2, SPEF1, HPDL, TASOR, MGAT4A, TONSL, SUGP1, ACVR1, COA6, SLC40A1, TPGS1, PALD1, CCDC71L, EPS8, WDR5B, POLE2, FAM106A, PCGF3, TBC1D2B, ZNF32, CAPN10, PABPC4, ACADS, HYCC1,
NFKBIZ, CTNS, LRWD1, STOX2, IL11RA, CLASP2, PDCL, SLC9C2, PLAU, PPP2R2A, KAT6A, TBC1D15, PHF19, ZNF304, ITGB3BP, DMD, BCL6B, CCNYL1, PRKD2, TIFA, SEPTIN7, CREB1, NANOS3, FH, CFAP184,
LCP2, AKNAD1, BAZ1B, AHCY, BIVM, TRAJ11, GCC2, ZNF607, TMEM120B, BRMS1, NDUFAF6, SLC1A5, SIRT2, UTP4, RABGAP1, MAMDC4, CD3D, GJA1, ZNF117, PTPDC1, SETD6, RASGRP1, TSPAN31, LYSMD1, ZNF446,
RPS6KA5, LLPH, XPO6, CXXC4, ATF1, RRBP1, JPT2, HNRNPUL2, KANK3, SEC22C, PPM1M, NDEL1, RNF123, APBA2, HECTD4, SYT8, BAP18, SPTLC1, PEMT, BAIAP3, VARS2, GALNS, HUS1, LHX5, AGFG2,
PARP10, TOMM20, RWDD4, DNAH7, ACAT2, ZNF547, ARB2A, BMP1, AVPR2, NEU1, PDE7B, SCAMP2, HACD4, TRAJ47, PISD, SPCS1, FCGR1A, VGLL4, ADAM29, PGBD3, EGLN1, PCGF2, GDI1, TICRR, NRARP,
AMIGO2, PDCD2L, IDH3A, ZSCAN2, PKM, BTG2, BNC2, TTC4, PPP1CA, MBNL2, NFKBIE, ANP32A, WNK4, TMEM222, AOPEP, HNRNPC, RAD23A, NDUFS2, ACLY, ZNF587B, WDR19, MMAB, BMPR2, CABLES1, NUDT4
